Organism: Homo sapiens
Source: miEAA, NPInter precursor

microRNAs (2):
hsa-mir-107, hsa-mir-6838

microRNA set: ZNF92P3
